# PD158872

Organism: Homo sapiens
Source: Probes & Drugs

Targets (18):
- ABCB1 (ATP binding cassette subfamily B member 1): cellular pActivity 4.82
- ABCG2 (ATP binding cassette subfamily G member 2 (JR blood group)): cellular pActivity 5.24
- GABRA1 (gamma-aminobutyric acid type A receptor subunit alpha1): biochemical pActivity 6.24
- GABRA2 (gamma-aminobutyric acid type A receptor subunit alpha2): biochemical pActivity 6.24
- GABRA3 (gamma-aminobutyric acid type A receptor subunit alpha3): biochemical pActivity 6.24
- GABRA4 (gamma-aminobutyric acid type A receptor subunit alpha4): biochemical pActivity 6.24
- GABRA5 (gamma-aminobutyric acid type A receptor subunit alpha5): biochemical pActivity 6.24
- GABRA6 (gamma-aminobutyric acid type A receptor subunit alpha6): biochemical pActivity 6.24
- GABRB1 (gamma-aminobutyric acid type A receptor subunit beta1): biochemical pActivity 6.24
- GABRB2 (gamma-aminobutyric acid type A receptor subunit beta2): biochemical pActivity 6.24
- GABRB3 (gamma-aminobutyric acid type A receptor subunit beta3): biochemical pActivity 6.24
- GABRD (gamma-aminobutyric acid type A receptor subunit delta): biochemical pActivity 6.24
- GABRE (gamma-aminobutyric acid type A receptor subunit epsilon): biochemical pActivity 6.24
- GABRG1 (gamma-aminobutyric acid type A receptor subunit gamma1): biochemical pActivity 6.24
- GABRG2 (gamma-aminobutyric acid type A receptor subunit gamma2): biochemical pActivity 6.24
- GABRG3 (gamma-aminobutyric acid type A receptor subunit gamma3): biochemical pActivity 6.24
- GABRP (gamma-aminobutyric acid type A receptor subunit pi): biochemical pActivity 6.24
- GABRQ (gamma-aminobutyric acid type A receptor subunit theta): biochemical pActivity 6.24
